Rhizomelic pseudopolyarthritis
Homo sapiens, Enrichr library Rare Diseases GeneRIF ARCHS4 Predictions

Set type: genes associated with a disease
Resource: https://www.ncbi.nlm.nih.gov/gene/about-generif

Genes (200):
GMIP, RAB7B, PARP14, LPXN, CTSZ, CMPK2, SOCS1, CYTH1, IRF5, ISG20, TNFSF9, IL10, NFKB2, LILRB3, TNFRSF14, CD48, IFNGR2, GBP2, ARID5A, SAMSN1, CD40, GPSM3, PTPN1, FERMT3, PILRA,
NIPAL4, CXCL3, GBP1, FLVCR2, IL27, CCR1, NFKBIE, LILRB1, EHD1, STX11, PIK3AP1, AOAH, PPP1R18, IL1B, SLC2A6, NFKB1, SUSD6, SOCS3, PLEKHO1, TLR2, SOD2, CD83, TNF, PIK3R5, ADORA2A,
NCKAP1L, PLEKHO2, ADA2, NINJ1, WIPF1, SPI1, PML, BCL2A1, SLC43A2, MMP9, ACSL1, IFIH1, THEMIS2, ACOD1, UNC93B1, LYN, SRC, IRF7, TRAF1, CCRL2, TOM1, RHBDF2, OAS2, CD53, SIGLEC1,
TSPAN33, OASL, C5AR1, MMP19, HCLS1, VAV1, LCP1, CASP5, HLA-A, TLR8, MYO1G, RELB, LAP3, SIGLEC9, PSTPIP2, RUNX3, GRN, MYO9B, IFI30, TYROBP, TYMP, BATF, GPR132, ICAM1, SERPINB2,
PTGS2, STAT5A, CD4, CD80, TNFRSF1B, TCIRG1, LITAF, NEURL3, CYTH4, IER3, TNFAIP2, ZC3H12A, LAPTM5, LCP2, SLAMF7, CH507-9B2.1, GRAMD1A, CEBPB, IL10RA, OAS1, C3AR1, HCK, LILRB5, IRAK2, CCR5,
FCER1G, MAN2B1, ITGAX, CD274, IFIT3, LACTB, TRIM25, CD68, DRAM1, CTSS, IFI35, ELL, LILRB4, PLEK, SLAMF1, MSC, ZNFX1, HLA-E, DHX58, CD86, GPR84, IL1RN, PLAUR, TNFAIP8, IL15RA,
MAP3K8, RNF19B, BCL3, DOCK2, NPL, MX2, HELZ2, SPHK1, PRKCD, TAP1, OSCAR, SLC15A3, CCL3L3, PARP12, OGFR, CCL3, LILRB2, SBNO2, NFKBIA, PIM3, RASSF5, RHOG, CASP4, TNIP1, AMPD3,
PTPN6, TNIP3, AQP9, SQOR, CXCL8, FCGRT, RSAD2, ADPRH, NCF2, EMILIN2, MOB3C, DUSP2, ELF4, LGALS9, NCF1C, EPSTI1, ADGRE2, IRF1, FFAR3, TICAM1, MGAT1, KMO, NOD2, PFKFB3, DUSP5
